TG(22:5(4Z,7Z,10Z,13Z,16Z)/20:0/18:4(6Z,9Z,12Z,15Z))
Homo sapiens, Harmonizome dataset HMDB Metabolites of Enzymes

Link: http://www.hmdb.ca/metabolites/HMDB54943
Set type: metabolite
Association: protein-metabolite associations by manual literature curation
Measurement: association by literature curation

Genes (34):
APOA1, APOA4, APOA5, APOB, APOC3, APOE, CD36, CEL, CES1, CETP, CPT1A, CPT1B, CPT2, DGAT1, DGAT2, LIPA, LIPC, LIPE, LIPF, LIPG, LPL, MGLL, MOGAT1, MOGAT2, MOGAT3,
MTTP, P4HB, PLB1, PNLIP, PNLIPRP1, PNLIPRP2, PNPLA3, PNPLA4, SLC27A1
